Organism: Homo sapiens
Source: ChEA3 tissue library, prostate
Content: genes co-expressed with the factor in samples of this tissue

Co-expressed genes (300):
PNMT, SLCO2A1, PATE1, CLDN2, RP11-459D22.1, DAAM2, PALM3, KLHL14, PATE3, SEMG2, POU3F3, CRISP1, CYP4F8, SEMG1, PAX8, ASTL, PAX2, RPL7L1P3, PATE2, NDFIP1P1, KCNC3, MUC6, SCARA3, ACACB, AQP2,
ARHGEF40, EMX2, TMEM114, C1QTNF1, ZNF423, C3orf36, ELN, MYO15B, ACSL6, TNS1, ADAMTS5, PKD1L2, PIK3C2G, ADAMTS10, SSC5D, ZBTB4, CTB-127M13.1, ADCY5, ARHGEF17, WWC3, ADGRA2, LTBP4, KSR1, KCNJ16, KANK2,
ZFHX4, MYOCD, COL16A1, TSPAN18, ADAM33, TIMP3, HIC1, ANO1, SYNE1, SPEG, JPH4, MAP1A, TNS2, PATE4, RBPMS, LTBP3, STARD9, GNAO1, LRP1, PDGFRB, MXRA5, TMEM132C, CSRP1, COL1A1, ACAP1,
EMILIN1, SETBP1, JPH2, BOC, FBN1, SLC12A4, TAGLN, COL4A4, PTGIS, PHLDB1, MFSD2A, TRANK1, SVIL, SLC27A1, PNMA8B, NFASC, LIMS2, RP1-300I2.2, IRAG1, CBX7, ZCCHC24, SORBS1, NCOR2, FMNL3, TRIM56,
RP3-342P20.2, LCNL1, RASL12, CPAMD8, DENND2B, SLIT2, PER1, PDK4, CREBBP, ARMCX4, PKD1, LCAT, SYNPO, SLC8A1, MLLT6, GSN, MYLK, FAM107A, SPTBN1, CLIP3, COL4A2, TTLL3, KCNMB1, COL5A3, CACNA1C,
TRPM3, ITPR1, PIP5K1C, CDHR5, SMTN, PLIN4, LENG8, MEIS1, ITGA11, PALM, SETD1B, WFDC1, GGT5, ITIH5, APOBR, DMWD, HSPB6, COL27A1, LDB3, NLRP1, ZNF516, SNRNP70, MYO1F, TIMP2, COX6CP18,
SLIT3, KMT2D, NXPH3, RAPGEF3, EZH1, DMD, SLC26A3, IQCN, INSR, MMP2, CSDC2, EDDM3A, ITGA7, NFIC, EVC, EHBP1L1, FLNC, PLEKHM1P1, IGFBP4, RPL17P46, COL18A1, MECP2, CNN1, GPRASP1, NFATC4,
MCF2, CACNA1H, CRY2, SHANK3, TPM2, CIITA, TPCN2, ITPKB, ALDH1A2, PRRT2, PPP1R12C, PCDH10, RIN3, KLC1, COL4A3, FBLN1, COX5BP2, ACCS, LDLRAD4, ZNF469, COL14A1, CYSLTR2, FCGRT, ACTA2, ENG,
CRISPLD2, PPP1R12B, DMPK, TNRC18, PRDM11, SNED1, HIF3A, OBSCN, MATN2, PODN, SYNPO2, MGRN1, A4GALT, SOX10, SMG6, C15orf40, MCAM, FGFR1, KIAA1755, PRKCA, PLXDC1, PKD1P6, RBFOX3, AQP7P5, MYH11,
LARGE1, PCSK7, LAMA4, PARVA, ATG16L2, MSRB3, IGSF9B, NISCH, ZMIZ1, PGR, ITGA1, PLEKHO2, MAP3K12, RTEL1-TNFRSF6B, AKNA, FLNA, TNRC6C, VSTM4, TPM1, ASB2, NCKAP5L, ADAMTSL2, MAU2, SIM1, TMEM119,
SH3PXD2A, ACTG2, AEBP1, AC092066.6, TRAPPC12, IQSEC1, CGNL1, GPR17, ZSCAN18, UBAP1L, COL4A1, FAM20A, BGN, SMARCA2, ANKMY1, GOLGA8N, KANSL3, CICP14, TNXB, DCHS1, NEIL1, UNC5B, GABBR1, PDLIM7, RP11-192H23.4,
KDR, TGFB1I1, IRF8, NKD1, KLHL29, MADD, MMRN2, TACC1, ADCY4, TMEM63A, PPM1F, HDAC4, DNHD1, MBD6, ACE, LMF1, ITGA9, C2CD3, DOCK6, AKAP13, ZBTB47, TMEM106A, ADRA1A, SGSM2, GLIS3

Transcription factor: TBX2 (T-box transcription factor 2)
